Organism: Homo sapiens
Source: Enrichr library Rare Diseases AutoRIF Gene Lists
Set type: genes associated with a disease
Resource: https://amp.pharm.mssm.edu/geneshot/

Genes (100):
ACR, AGA, AIRE, ANG, ANTXR1, BAD, BAX, BCR, BID, BRAF, C3, CAD, CAPS, CASP3, CCS, CD1A, CD200, CD34, CD4, CRP, CSK, CTLA4, CTNNB1, CXCL10, CXCL9,
CYP19A1, CYP24A1, CYP27B1, DCAF17, DKK1, DSG4, DSP, EBP, EDA2R, EGF, EGFR, ERBB2, FAS, FGF5, FOXN1, FOXP3, GAN, HLA-DQB1, HLA-DRB1, HOXC13, HP, HTRA1, ICAM1, IGF1, IL10,
IL17C, INHA, ITCH, KIT, KLRK1, KRT1, KRT5, KRT86, LEF1, LIPH, LMNA, LPP, MARCO, MBTPS2, MIF, MKI67, MTOR, NOTCH3, PCNA, POLE, POMC, PRKN, PTGS2, PTH, PTPN22,
RAG1, RAG2, REN, RHO, SHBG, SHH, SHOC2, SLC39A4, SRC, SRD5A2, SRI, SSB, TG, TGFB1, TGFB2, TLE5, TNF, TPO, TRPV3, UBC, VDR, VEGFA, VIP, WNT10B, WNT3A

Gene set: Pseudopelade of Brocq
